# nuclear cap binding complex

Organism: Danio rerio
Source: Gene Ontology annotations
Aspect: cellular component
Evidence codes: IBA biological aspect of ancestor; IEA electronic annotation

A conserved heterodimeric protein complex that binds to the 5' terminal cap structure m7G(5')ppp(5')N of nascent eukaryotic RNA polymerase II transcripts such as pre-mRNA and U snRNA. The consists of proteins known as CBP20 and CBP80, binds to cap structures in the nucleus, and is involved in pre-mRNA splicing, 3'-end formation, and RNA nuclear export.

Genes annotated directly (1):
- ncbp2 (nuclear cap binding protein subunit 2): part of, IEA; IBA

Identifier: GO:0005846
Synonyms: nuclear CBC
Parent terms: is a RNA cap binding complex
